# tricarboxylic acid cycle heteromeric enzyme complex

Organism: Candida tropicalis MYA-3404
Source: Gene Ontology annotations
Aspect: cellular component
Evidence codes: IEA electronic annotation

Any of the heteromeric enzymes that act in the TCA cycle.

Genes annotated directly (1):
- FUM12 (Fum12p): part of, IEA

Further genes annotated to more specific terms (1):
- KGD2 (alpha-ketoglutarate dehydrogenase)

Identifier: GO:0045239
Synonyms: TCA cycle enzyme complex
Parent terms: is a catalytic complex; part of cytoplasm
Child terms with annotated genes: oxoglutarate dehydrogenase complex (1)
